Organism: Homo sapiens
Source: Harmonizome dataset DGIdb Drug Targets 2026
Set type: drug
Association: protein-drug associations by data aggregation and curation
Measurement: association by data aggregation

Genes (20):
CDK5R1 GSK3A CDK5 GSK3B RGS4 MPHOSPH8 HIF1A POLB DRD1 CBX1 FEN1 POLI POLK BAZ2B ALDH1A1 HSD17B10 MAPT VDR EHMT2 CYP3A4

Set: SB-415286
Link: https://dgidb.org/results?searchType=drug&searchTerms=SB-415286
